Organism: Saccharomyces cerevisiae S288C
Source: Gene Ontology annotations
Aspect: biological process
Evidence codes: IBA biological aspect of ancestor; IDA direct assay; IEA electronic annotation; IGI genetic interaction; IMP mutant phenotype; IPI physical interaction

Genes annotated directly (17):
- BNI1 (formin BNI1): involved in, IGI with CDC34 PMID:10866679; IMP PMID:10866679
- BOI1 (Boi1p): involved in, IGI with BOI2 PMID:17417630; IEA
- BOI2 (Boi2p): involved in, IGI with BOI1 PMID:17417630; IEA
- BUD6 (formin-mediated actin nucleation enhancer): involved in, IGI with CDC34 PMID:10866679; IMP PMID:10866679
- CBK1 (serine/threonine protein kinase CBK1): involved in, IGI with CDC34 PMID:11259593; IMP PMID:11259593; IGI with TAO3 PMID:12972564; IGI with HYM1 PMID:12972564; 2 more
- CDC42 (Rho family GTPase CDC42): involved in, IMP PMID:10066831
- HYM1 (Hym1p): involved in, IGI with CBK1 PMID:12972564; IGI with BNI1 PMID:12972564; IMP PMID:12972564
- KIC1 (putative serine/threonine protein kinase KIC1): involved in, IGI with BNI1 PMID:12972564; IMP PMID:12972564
- MOB2 (Mob2p): involved in, IGI with TAO3 PMID:12972564; IGI with BNI1 PMID:12972564; IMP PMID:12972564
- PEA2 (Pea2p): involved in, IGI with CDC34 PMID:10866679; IMP PMID:10866679
- RGA1 (GTPase-activating protein RGA1): involved in, IPI with CDC42 PMID:7498791
- ROT1 (Rot1p): involved in, IGI with CLB2 PMID:17606994; IMP PMID:17606994; IBA
- SOG2 (Sog2p): involved in, IMP PMID:12972564
- SPA2 (Spa2p): involved in, IGI with CDC12 PMID:10866679; IGI with CDC34 PMID:10866679; IGI with CLB2 PMID:10866679; IMP PMID:10866679; 1 more
- STE20 (mitogen-activated protein kinase kinase kinase kinase STE20): involved in, IGI with CDC34 PMID:10866679; IMP PMID:10866679
- TAO3 (Tao3p): involved in, IGI with MOB2 PMID:12972564; IGI with CBK1 PMID:12972564; IGI with BNI1 PMID:12972564; IMP PMID:12972564
- VPS51 (Vps51p): involved in, IDA PMID:11957109

GO term: budding cell apical bud growth
Growth at the tip of a bud, in a cell that reproduces by budding.
Identifier: GO:0007118
Parent terms: is a budding cell bud growth
